Structure: semicircular duct
Species: Mus musculus
Database: Alliance of Genome Resources curated wild-type expression
Identifier: EMAPA:32830
Parent terms: part of semicircular canal; part of vestibular labyrinth
Child terms with annotated genes: semicircular duct ampulla (78); anterior semicircular duct (1)
Aspect: anatomical structure

Genes expressed here (1):
- Pxn (paxillin): (TS28, immunohistochemistry) PMID:22446089

Further genes annotated to more specific terms (78):
Prkcz Mir140 Otol1 Wnt3 Cdkn1b Fzd3 Lrig2 Mir376b Strc Otog Sobp Gpsm2 Mycn Msrb3 Tmc2 Mycl Ca11 Nr3c1 Dusp6 Ripor2 Hspa1a Cthrc1 Tgfb2 Nox3 Slc26a4
Rbm24 Srrm4 Gnai3 Tmc1 Rab3a Sulf1 Mirc35hg Tjp2 Cachd1 Mir429 Myo6 Sulf2 Kncn Pax2 Cyp26b1 Elmod1 Ptgds Oc90 Odf2 Syp Fzd6 Msi1 Ptprq Gab1 Kcnq4
Id1 Ocm Ca12 Sox10 Mir182 Ccnd1 Lhx3 Nefm Itga8 Dct Gas1 Sorcs2 Sox2 Sptan1 Aqp2 Prps1 Aldh1a1 Myo7a Esrrb Mir96 Smpx Calb2 Atoh1 Slc17a8 Mir183
Fgf10 Kcna10 Arhgap12
